Disease: hereditary spastic paraplegia 3A
Species: Rattus norvegicus
Database: Rat Genome Database disease ontology annotations
Description: A hereditary spastic paraplegia that is characterized by lower limb weakness and spasticity that is generally non-progressive or extremely slow and has material basis in mutation in the ATL1 gene on chromosome 14q22.
Identifier: DOID:0110791
Synonyms: autosomal dominant familial spastic paraplegia 1; autosomal dominant spastic paraplegia 3; autosomal dominant spastic paraplegia type 3; FSP1; spastic paraplegia 3; spastic paraplegia 3A
Parent terms: is a autosomal dominant disease; is a hereditary spastic paraplegia
Evidence codes: ISO sequence orthology

Genes annotated directly (1):
- Atl1 (atlastin GTPase 1): ISO from CTD; ISO from OMIM; ISO from ClinVar PMID:10739752
